Organism: Mus musculus
Source: miEAA, miRBase Seed family mature

microRNAs (2):
- mmu-miR-3058-3p
- mmu-miR-7681-5p

microRNA set: UCCUGUC
